# galactose binding

Organism: Canis lupus familiaris
Source: Gene Ontology annotations
Aspect: molecular function
Evidence codes: IEA electronic annotation; ISS sequence or structural similarity

Binding to aldohexose galactose (galacto-hexose), a common constituent of many oligo- and polysaccharides.

Genes annotated directly (2):
- ENG (endoglin): enables, IEA
- GALK1 (galactokinase 1): enables, IEA; ISS

Identifier: GO:0005534
Parent terms: is a monosaccharide binding
